# muscle layer of pelvic urethra

Organism: Mus musculus
Source: Alliance of Genome Resources curated wild-type expression
Aspect: anatomical structure

Genes expressed here (4):
- Kdm1a (lysine (K)-specific demethylase 1A): (TS22, RNA in situ)
- Dnmt1 (DNA methyltransferase 1): (TS22, RNA in situ)
- Dnmt3a (DNA methyltransferase 3A): (TS22, RNA in situ)
- Dnmt3b (DNA methyltransferase 3B): (TS22, RNA in situ)

Identifier: EMAPA:30909
Parent terms: part of pelvic urethra
Child terms with annotated genes: muscle layer of ventral pelvic urethra (4); muscle layer of dorsal pelvic urethra (4)
